Organism: Mus musculus
Source: TFLink, small-scale evidence

Targets (2):
- Psat1 (phosphoserine aminotransferase 1): inferred by curator [TRRUST]; PMID 15923603, 29087512
- Nanog (Nanog homeobox): inferred by curator [TRRUST]; PMID 19785031, 29087512

Transcription factor: Smarcc1 (SWI/SNF related BAF chromatin remodeling complex subunit C1)
